Disorders of Nervous System Development
Homo sapiens, Harmonizome dataset Reactome Pathways 2024

Link: https://reactome.org/PathwayBrowser/#/R-HSA-9697154
Set type: pathway
Association: protein-pathway associations from curated pathways
Measurement: association by literature curation

Genes (13):
- BDNF (brain derived neurotrophic factor)
- CALM1 (calmodulin 1)
- CAMK4 (calcium/calmodulin dependent protein kinase IV)
- GPS2 (G protein pathway suppressor 2)
- HDAC1 (histone deacetylase 1)
- HDAC3 (histone deacetylase 3)
- MECP2 (methyl-CpG binding protein 2)
- NCOR1 (nuclear receptor corepressor 1)
- NCOR2 (nuclear receptor corepressor 2)
- PRKACA (protein kinase cAMP-activated catalytic subunit alpha)
- SIN3A (SIN3 transcription regulator family member A)
- TBL1X (transducin beta like 1 X-linked)
- TBL1XR1 (TBL1X/Y related 1)
